Organism: Homo sapiens
Source: KEA3, PIPs library
Content: binding partners predicted by PIPs

Interacting proteins (30):
JUN, MKNK1, EEF1G, MCM3, SLC4A1, STAT5A, LYN, DUSP1, NR4A1, MAP2K2, PABPC1, EIF4E, CREBBP, CDC6, CDC7, ACTG1, BLNK, PSMA5, DUSP6, PLCB1, HSF1, SYK, CALM2, RAF1, SMAD2,
HGS, RPS6KA2, TAOK1, STAT5B, NR4A2

Kinase: MAP2K3 (mitogen-activated protein kinase kinase 3)
